Organism: Homo sapiens
Source: Harmonizome dataset GO Biological Process Annotations 2023
Set type: biological process
Association: gene-biological process associations from curated gene annotations
Measurement: association by literature curation

Genes (11):
- ADGRG1 (adhesion G protein-coupled receptor G1)
- AVP (arginine vasopressin)
- MAS1 (MAS1 proto-oncogene, G protein-coupled receptor)
- PLEK (pleckstrin)
- HTR2B (5-hydroxytryptamine receptor 2B)
- DGKQ (diacylglycerol kinase theta)
- PLVAP (plasmalemma vesicle associated protein)
- AZU1 (azurocidin 1)
- PRSS33 (serine protease 33)
- PDGFB (platelet derived growth factor subunit B)
- FLOT1 (flotillin 1)

Gene list: protein kinase C signaling
A series of reactions, mediated by the intracellular serine/threonine kinase protein kinase C, which occurs as a result of a single trigger reaction or compound. (Gene Ontology, GO_0070528)
Link: http://amigo.geneontology.org/amigo/term/GO_0070528
